# spint2

Organism: Homo sapiens
Source: Harmonizome dataset GeneRIF Biological Term Annotations
Set type: biological term
Association: gene-biological term associations from literature-supported statements describing functions of genes
Measurement: association by literature curation

serine peptidase inhibitor, Kunitz type, 2. This gene encodes a transmembrane protein with two extracellular Kunitz domains that inhibits a variety of serine proteases. The protein inhibits HGF activator which prevents the formation of active hepatocyte growth factor. This gene is a putative tumor suppressor, and mutations in this gene result in congenital sodium diarrhea. Multiple transcript variants encoding different isoforms have been found for this gene. [provided by RefSeq, Oct 2009] (NCBI Entrez Gene Database, 10653)

Genes (3):
HGF MET SPINT2
